Organism: Xenopus laevis
Source: Alliance of Genome Resources disease annotations
Evidence codes: IEA electronic annotation

Associated genes (2):
- arx.S (aristaless related homeobox S homeolog): implicated via orthology, IEA based on ARX (Hsa)
- arx.L (aristaless related homeobox L homeolog): implicated via orthology, IEA based on ARX (Hsa)

Disease: X-linked lissencephaly 2
A lissencephaly characterized by structural brain anomalies, early-onset intractable seizures, severe psychomotor retardation, and ambiguous genitalia that has material basis in mutation in ARX on chromosome Xp21.3.
Identifier: DOID:0112238
Synonyms: hydranencephaly and abnormal genitalia; hydranencephaly with abnormal genitalia; LISX2; XLAG; XLAG (X-linked lissencephaly with abnormal genitalia) syndrome; X-linked lissencephaly-corpus callosum agenesis-genital anomalies syndrome
Parent terms: is a lissencephaly; is a X-linked monogenic disease; is a Urogenital Abnormalities
